Organism: Homo sapiens
Source: Enrichr library Rummagene signatures
Set type: gene sets mined from supplementary tables of open-access papers
Resource: https://rummagene.com/

Labelled up (18):
CAP1, CPEB2, CRK, DNM1L, FBXW11, HBP1, HIF1A, JAK1, KANSL1, LHFPL2, MTPN, PIP4K2A, SPRED1, TLE4, TNFAIP1, UBE2L3, UBE2L5, VCPIP1

Gene set: PMC7566571-supp 075176.120 Supplemental Tables.xlsx-Supplemental Table S9-Predicted And Down In OE HAC And Up In KO Mice 1
Study: PMC7566571
